# MP:0000759 abnormal skeletal muscle morphology

Organism: Mus musculus
Source: Enrichr library MGI Mammalian Phenotype 2017
Set type: genes associated with a phenotype

Genes (72):
- Acads (acyl-Coenzyme A dehydrogenase, short chain)
- Actn3 (actinin alpha 3)
- Adam12 (ADAM metallopeptidase domain 12)
- Adam19 (ADAM metallopeptidase domain 19)
- Adcyap1 (adenylate cyclase activating polypeptide 1)
- Ankrd2 (ankyrin repeat domain 2)
- Bag3 (BCL2-associated athanogene 3)
- Barx2 (BarH-like homeobox 2)
- C1qtnf9 (C1q and tumor necrosis factor related protein 9)
- Cav1 (caveolin 1, caveolae protein)
- CCL13
- Cdkn1c (cyclin dependent kinase inhibitor 1C)
- Cfl2 (cofilin 2, muscle)
- Chat (choline O-acetyltransferase)
- Chrne (cholinergic receptor, nicotinic, epsilon polypeptide)
- Cisd2 (CDGSH iron sulfur domain 2)
- Clcn1 (chloride channel, voltage-sensitive 1)
- Col12a1 (collagen, type XII, alpha 1)
- Col13a1 (collagen, type XIII, alpha 1)
- Col25a1 (collagen, type XXV, alpha 1)
- Col6a1 (collagen, type VI, alpha 1)
- Des (desmin)
- Dlx2 (distal-less homeobox 2)
- Dmd (dystrophin, muscular dystrophy)
- Eya1 (EYA transcriptional coactivator and phosphatase 1)
- Flnc (filamin C, gamma)
- Gab1 (growth factor receptor bound protein 2-associated protein 1)
- Gbe1 (1,4-alpha-glucan branching enzyme 1)
- Hadhb (hydroxyacyl-CoA dehydrogenase trifunctional multienzyme complex subunit beta)
- Ifrd1 (interferon-related developmental regulator 1)
- Ilf3 (interleukin enhancer binding factor 3)
- Itga7 (integrin alpha 7)
- Itgb1 (integrin beta 1 (fibronectin receptor beta))
- Klhl40 (kelch-like 40)
- Lama2 (laminin, alpha 2)
- Large1 (LARGE xylosyl- and glucuronyltransferase 1)
- Lbx1 (ladybird homeobox 1)
- Ldb3 (LIM domain binding 3)
- Tbx1 (T-box 1)
- Lpl (lipoprotein lipase)
- Meox2 (mesenchyme homeobox 2)
- Mstn (myostatin)
- Myf5 (myogenic factor 5)
- Myh1 (myosin, heavy polypeptide 1, skeletal muscle, adult)
- Myh4 (myosin, heavy polypeptide 4, skeletal muscle)
- Myoz1 (myozenin 1)
- Myoz2 (myozenin 2)
- Nfatc3 (nuclear factor of activated T cells, cytoplasmic, calcineurin dependent 3)
- Myc (Myc proto-oncogene, bHLH transcription factor)
- Pax3 (paired box 3)
- Ryr1 (ryanodine receptor 1, skeletal muscle)
- Samd4 (sterile alpha motif domain containing 4)
- Selenon (selenoprotein N)
- Serp1 (stress-associated endoplasmic reticulum protein 1)
- Sgcb (sarcoglycan, beta (dystrophin-associated glycoprotein))
- Six1 (sine oculis-related homeobox 1)
- Ski (ski proto-oncogene)
- Slc18a3 (solute carrier family 18 (vesicular monoamine), member 3)
- Sod2 (superoxide dismutase 2, mitochondrial)
- Xdh (xanthine dehydrogenase)
- Srpk3 (serine/arginine-rich protein specific kinase 3)
- Stac3 (SH3 and cysteine rich domain 3)
- Synm (synemin, intermediate filament protein)
- Syt7 (synaptotagmin VII)
- Tcf15 (transcription factor 15)
- Tln2 (talin 2)
- Trim32 (tripartite motif-containing 32)
- Trim72 (tripartite motif-containing 72)
- Trio (triple functional domain (PTPRF interacting))
- Ttn (titin)
- Twist2 (twist basic helix-loop-helix transcription factor 2)
- Vcp (valosin containing protein)
